# TRC complex

Organism: Macaca mulatta
Source: Gene Ontology annotations
Aspect: cellular component
Evidence codes: IBA biological aspect of ancestor

A protein complex found in yeast that contains GET4, MDY2 (GET5), SGT2, and at least two heat shock proteins, HSP104 and YBR137W. The TRC complex transfers tail-anchored (TA) proteins to GET3 for targeting to the endoplasmic reticulum membrane.

Genes annotated directly (2):
- SGTB (small glutamine rich tetratricopeptide repeat co-chaperone beta): part of, IBA
- SGTA (small glutamine rich tetratricopeptide repeat co-chaperone alpha): part of, IBA

Identifier: GO:0072380
Synonyms: TMD recognition complex
Parent terms: is a ER membrane insertion complex
